# norepinephrine-epinephrine-mediated vasodilation involved in regulation of systemic arterial blood pressure

Organism: Homo sapiens
Source: Gene Ontology annotations
Aspect: biological process
Evidence codes: IBA biological aspect of ancestor

A process that results in an increase in the diameter of an artery during the norepinephrine-epinephrine response to blood pressure change.

Genes annotated directly (3):
- ADRB3 (adrenoceptor beta 3): involved in, IBA
- ADRB1 (adrenoceptor beta 1): involved in, IBA
- ADRB2 (adrenoceptor beta 2): involved in, IBA

Identifier: GO:0002025
Synonyms: noradrenaline-adrenaline vasodilation involved in regulation of blood pressure; norepinephrine-epinephrine vasodilation during blood pressure regulation; vasodilation by norepinephrine-epinephrine involved in regulation of systemic arterial blood pressure
Parent terms: is a negative regulation of systemic arterial blood pressure; is a vasodilation; part of regulation of systemic arterial blood pressure by norepinephrine-epinephrine
